# KHELLIN

Organism: Homo sapiens
Source: Probes & Drugs

Targets (10):
- ALDH1A1 (aldehyde dehydrogenase 1 family member A1): biochemical pActivity 8.05
- CYP1A1 (cytochrome P450 family 1 subfamily A member 1): cellular pActivity 5.41
- CYP1A2 (cytochrome P450 family 1 subfamily A member 2): biochemical pActivity 7.7; cellular pActivity 7.46
- CYP1B1 (cytochrome P450 family 1 subfamily B member 1): cellular pActivity 4.46
- CYP2C19 (cytochrome P450 family 2 subfamily C member 19): biochemical pActivity 5.3
- CYP2D6 (cytochrome P450 family 2 subfamily D member 6 (gene/pseudogene)): biochemical pActivity 5.0
- CYP3A4 (cytochrome P450 family 3 subfamily A member 4): biochemical pActivity 5.3
- HPGD (15-hydroxyprostaglandin dehydrogenase): biochemical pActivity 4.7
- MAPK1 (mitogen-activated protein kinase 1): biochemical pActivity 4.6
- PDE4A (phosphodiesterase 4A): biochemical pActivity 5.54
